THYMIC DP TCELL GT THYMIC SP CD4 TCELL
Homo sapiens, SignatureDB (Staudt laboratory)

Genes (106):
- ACSBG1
- ADA
- AEBP1
- PALM2AKAP2
- ARPP21
- BCL2L1
- MTRFR
- CEP128
- C17orf67
- LDLRAD4
- KANSL1L
- IDNK
- KNL1
- CBFA2T3
- CCDC88A
- CD1A
- CD1B
- CD1C
- CD1D
- CD1E
- CD8A
- CD8B
- CD99
- CENPV
- CEP70
- CHD1
- CHRNA3
- CIB2
- CPLX1
- CPVL
- CRNDE
- CXXC5
- DAPK1
- DEPDC1
- DGKE
- DNMBP
- E2F7
- ECT2
- EFNB2
- FAIM
- FBXL12
- GAB2
- GALNT2
- GFI1
- GNA15
- GSE1
- LANCL2
- LETM1
- LOC100506844
- LOC202781
- LOC283454
- LOC284757
- LOC400027
- LOC439949
- LOC729810
- LRR1
- LYST
- TMT1A
- MITF
- MKNK1
- MPP1
- MYB
- MZB1
- NAT14
- NFATC3
- NUF2
- OSBPL5
- PALLD
- PAXIP1
- PCDH9
- PDSS1
- PEX5
- PON1
- PTPN2
- RAB37
- RAG1
- RAG2
- RALGPS1
- RAPGEF5
- RASD1
- RASSF6
- RBM33
- RCSD1
- RIPK4
- RMND5A
- RORC
- RRN3P3
- RUFY3
- SCRN1
- SH2D1A
- SH3TC1
- SLC1A4
- SLC7A3
- SYK
- TBC1D19
- TFDP2
- TNFRSF21
- TRBV27
- TSHR
- TTK
- UBASH3B
- VOPP1
- ATP23
- YES1
- ZNF496
- ZNRF1
